Gene list: orofacial cleft
Organism: Homo sapiens
Source: Enrichr library OMIM Disease
Set type: genes associated with a disease
Resource: http://www.omim.org/downloads

Genes (19):
- NECTIN1 (nectin cell adhesion molecule 1)
- CDH1 (cadherin 1)
- SATB2 (SATB homeobox 2)
- MSX1 (msh homeobox 1)
- OFC1 (orofacial cleft 1)
- UBB (ubiquitin B)
- TP63 (tumor protein p63)
- HOXA2 (homeobox A2)
- OFC4 (Orofacial cleft 4)
- SUMO1 (small ubiquitin like modifier 1)
- MTR (5-methyltetrahydrofolate-homocysteine methyltransferase)
- IRF6 (interferon regulatory factor 6)
- OFC3 (orofacial cleft 3)
- AOCH (Acromegaloid features, overgrowth, cleft palate, and hernia)
- L1CAM (L1 cell adhesion molecule)
- OFC2 (orofacial cleft 2)
- BMP4 (bone morphogenetic protein 4)
- TBX22 (T-box transcription factor 22)
- MTHFR (methylenetetrahydrofolate reductase)
